# ZNF518A (zinc finger protein 518A)

Organism: Homo sapiens
Source: ChEA3 tissue library, circulatory
Content: genes co-expressed with the factor in samples of this tissue

Co-expressed genes (300):
ZNF33A, CCNT2, SMIM8, AKAP9, GPATCH2L, CCDC7, INO80D, RP11-1023L17.1, ZNF283, VPS13B, LCOR, BAZ2B, ZNF107, ABCA5, ATF7IP, PGBD2, ZNF793, SOS2, PARGP1, CEP85L, ZFP14, ZNF280D, ZNF776, EYS, TAS2R4,
VCPIP1, N4BP2L2, SLFN12L, RP11-33B1.1, POLR1HASP, C2CD5, MTO1, ZBTB37, PLG, ALG13, ASH1L, GALR1, ZNF546, ZNF483, ARID2, LNPEP, PLEKHM3, PLXNC1, SREK1, BRWD3, ZNF43, GABPB2, SFT2D2, CASP8AP2, CRLF3,
CLK4, CAPN7, ZNF83, MON2, RFX3, TASOR, NRDE2, ARHGAP15, CASD1, ANKRD36B, KANSL1L, ZNF37BP, ARHGEF6, RALGAPA1, USP15, GSAP, BRD10, UBN2, RABGAP1L, CCDC171, EFCAB13, C12orf76, VPS13C, TRIM52, MAGI2,
ZNF670-ZNF695, ZNF224, ZNF721, CD302, ZNF471, AL356053.1, ZNF675, C2orf92, SMG1P1, NKAPP1, ATAD2B, ZNF292, DENND1B, FCGR2C, FGD2, SHPRH, MTND4P7, CHD9, RP11-453N18.1, SPATA6L, TRAPPC3L, ANKRD36BP2, PAPOLG, CYP4V2, SENP6,
MGAT4C, RBM39, BDP1, ODF2L, CTD-2554C21.2, RPAP2, DNAJB14, QTMAN, CEP162, CCDC144BP, ZNF638, KPNA5, BLOC1S6, MYO9A, TMC2, SGK3, PARP8, POLK, ZNF808, ANKRD36C, ZNF519, CPLANE1, MBD5, ZMYM6, ZNF37A,
CYB5R4, CCDC144CP, DICER1, ZNF571, TEX35, AL023806.1, CMKLR1, ZNF644, ZNF254, FAM13C, NEDD4, CEP83, NOPCHAP1, GNAL, RNPC3, RP11-646I6.3, CENPC, AC007790.4, AGO3, KLF8, BCLAF3, HELB, ANKRD36, ZNF480, ZNF430,
PUS7L, BOD1L1, PPP1R12A, STK33, PTBP2, TUT4, BCLAF1, ZNF506, SYNE2, CCDC125, ZNF780B, LYST, NAIP, GCSAML, FAM227B, SIDT1, PHC3, BBIP1, CCDC30, ZNF652, CDKL5, KIAA0825, OXNAD1, TBC1D32, RP11-153M7.3,
SPEF2, PTAR1, MIPOL1, PLGLB1, TPRXL, S100PBP, CCDC122, ZFYVE16, KMT2C, TET1, TIGD1, PCF11, MCPH1, SCAF11, NPHP3, ANAPC4, POU5F2, ZEB2, OLA1P3, SMAD2, MPEG1, WHAMMP3, KIAA2012, CLN5, MED13,
CFLAR, BLTP1, TTC14, DMTF1, XRN1, HTN1, ZBTB44, ZNF264, ZBTB20, FGF13, FER, SCG3, MTRFR, SPINK9, ZNF440, TEX9, AKR1B15, RP11-308D16.2, PTPN2, GOLGA8N, DDHD1, AP3B2, C4orf36, SLC28A2, ZNF780A,
ATP8A1, ZNF347, AL354822.1, USF3, ZSCAN30, BPTF, SNX29P2, ADH4, ABO, INTU, GLCCI1, ZC3H6, DLEU1, RP11-22B10.3, NXNL2, INTS6L, SLC35A3, KIAA1328, UNC80, FBXL4, RP11-504P24.3, TMEM45A, BMP2K, USP33, BRWD1,
TBC1D8B, PHIP, SYK, TBL1XR1, ERVW-1, RBAK, ACBD7, ZNF233, CEP350, MAK, TPH2, SCAPER, RSBN1, PGM5P2, PPIP5K2, FAM241A, ZNF529, RP11-124L9.1, ZNF708, CCDC66, CCDC144A, C6orf163, SETX, AP002962.1, ORC4,
ZFP82, THUMPD1, AP4S1, CSRNP3, IYD, BMS1P1, SECISBP2, PURA, ATF7IP2, ZNF141, MKLN1, SOX5, LDLRAD4, CLHC1, ZNF554, LHFPL5, DBT, AK9, AFG1L, USP34, UTS2B, RP11-455G16.1, ZNF441, AC069063.2, ICA1L
